ZBTB43 (zinc finger and BTB domain containing 43)
Homo sapiens, ChEA3 tissue library, liver

Content: genes co-expressed with the factor in samples of this tissue

Co-expressed genes (300):
RLF, USP12, WEE1, BACH1, TNKS2, SMC5, RICTOR, MCL1, SNIP1, ZSWIM6, FNIP1, SCAF11, TMX2P1, OTUD4, TSC22D2, CCDC186, NAA25, ZNF274, PPP1R15B, LONRF1, ZNF292, CCNT1, RSRC2, SLC38A2, RBAK,
BTAF1, GNA13, HIPK1, RP11-437B10.1, USP47, ZNF800, SPAG9, PCF11, RAB5A, CHD1, ATP13A3, DNTTIP2, FEM1C, RNF111, ARL5B, SETX, DDX3X, RSBN1, PIGA, UBA6, RAPGEF6, PGM2, DHX15, DDX52, KDM3A,
CNOT2, PLEKHA1, ZBTB11, ELF2, CHD2, INTS6, JMY, RCAN1, VCPIP1, TIPARP, FBXO11, AKAP10, KLHL15, ZNF644, MKLN1, RND3, MAP3K2, RC3H1, MYSM1, PIKFYVE, PKN2, ADAM17, RANBP6, GAPVD1, ZNF12,
RP11-288H12.3, MIDEAS, GPCPD1, KCTD9, REST, HAUS6, ELL2, ZFC3H1, LATS1, SAMD8, KLHL28, DYRK1A, BRWD1, GDAP2, ZNF791, PPP2R2A, NFIL3, TCERG1, FBXW7, MAK16, TP53BP2, SENP6, SOCS4, PNPLA8, CPEB4,
LTN1, ZNF235, NUP58, WDR36, ZNF317, FOXJ3, USP53, RNF169, ETV3, LRCH1, PRDM10, PPIL4, DDX6, STRN, RB1CC1, SBNO1, UBXN7, SMU1, CLASP2, ATXN7, ATAD2B, SLK, ZZZ3, QKI, LPO,
LONRF3, CCNT2, IBTK, KDM7A, DENND4C, PTAR1, SMARCA5, SMCHD1, OTUD3, AFF1, STK38L, LEMD3, RLIM, COPS2, MTF1, ZNF207, TGIF1, TRIP12, TEX10, HEATR5B, PLIN2, OSBPL8, UBE4A, DENND4A, TASOR2,
SENP5, NOL8, TCP11L2, IREB2, RNMT, YTHDC1, ATG2B, NIPBL, ATG14, WTAP, DMXL1, ZCCHC8, OTULIN, USP38, USP25, OGA, ZBTB34, NOC3L, RP3-425C14.6, ZNF621, DDX21, ZNF451, ZNF121, ZNF227, MBD4,
GK5, WDR3, SAT1, FNBP4, HIVEP1, ZC3H12A, REV3L, YPEL2, USP34, USP9X, MED13L, MAFF, AGO3, GNAI3, POLR2B, BCLAF1, CDC37L1, PSME4, HIVEP2, NFX1, EXOC5, RP11-488L18.4, TDG, C9orf72, TRPM7,
HERC4, ZNF841, ATF3, DHX36, SP3, TBC1D23, WASHC4, USP16, ABCE1, SERPINB8, SRFBP1, SCAF8, NGLY1, ATAD1, FOSL2, LCOR, TOPORS, EXOC8, NSD3, TRIM23, BTBD7, MED13, AGFG1, ZDHHC17, CEBPZ,
FEM1B, RBM27, KATNBL1, KRAS, VPS13C, HECA, MTMR9, EIF4EP1, ANKLE2, XIAP, SGMS2, RP11-631M21.7, ZNF230, HSPE1P26, RB1, VPS13A, FBXO34, CENPC, JAK2, ZFP91, FRS2, SMAD5, ZNF160, SLC15A4, RPS6KB1,
WDR11, USP37, SIRT1, CBLB, RBBP6, DMTF1, ZNF426, IRAK2, GPATCH2L, NR2C2, BAZ1A, RANBP2, RC3H2, SDE2, NRG1, ACAP2, ZNF548, PJA2, SDC4, ADM, SREK1, ENTPD7, UBR1, FBXO28, AHCTF1,
KLF7, MIOS, HECTD2, CEMIP2, NUP153, SPRY3, DGKH, BTBD19, UBE2D3, CEP97, BRAF, TENT5A, TMEM87A, UBN2, UBR5, SPATA2P1, HIPK3, RP11-613F22.6, ZNF225, ZC3H7A, ZNF234, PRR14L, SECISBP2L, N4BP2L2, ETF1
